Organism: Homo sapiens
Source: Harmonizome dataset GO Biological Process Annotations 2023
Set type: biological process
Association: gene-biological process associations from curated gene annotations
Measurement: association by literature curation

Genes (13):
- ATXN3 (ataxin 3)
- BAG6 (BAG cochaperone 6)
- BCAP31 (B cell receptor associated protein 31)
- CAV1 (caveolin 1)
- HERPUD1 (homocysteine inducible ER protein with ubiquitin like domain 1)
- NFE2L2 (NFE2 like bZIP transcription factor 2)
- RNF185 (ring finger protein 185)
- RNFT1 (ring finger protein, transmembrane 1)
- SGTA (small glutamine rich tetratricopeptide repeat co-chaperone alpha)
- TMEM259 (transmembrane protein 259)
- UBQLN1 (ubiquilin 1)
- UBQLN2 (ubiquilin 2)
- USP13 (ubiquitin specific peptidase 13)

Set: positive regulation of ERAD pathway
Link: http://amigo.geneontology.org/amigo/term/GO_1904294
